Phenotype: decreased protein level during mitotic G2 phase
Species: Schizosaccharomyces pombe
Database: PomBase single-locus phenotype annotations
Description: A cell phenotype observed in the vegetative growth phase of the life cycle in which the amount of protein measured in a cell during G2 phase of the mitotic cell cycle is lower than normal. Total protein or a specific protein may be affected.
Identifier: FYPO:0006288
Synonyms: decreased protein level during G2 phase of mitotic cell cycle; decreased protein level during mitotic G2 phase during vegetative growth; reduced protein level during mitotic G2 phase
Parent terms: is a decreased protein level during vegetative growth

Genes whose perturbation gives this phenotype (1):
- cdc25 (protein tyrosine phosphatase Cdc25): cdc25-22 (amino_acid_mutation, Not assayed or wild type, Western blot assay) PMID:8521500
